Gene list: Electroconvulsive Therapy
Species: Homo sapiens
Database: Harmonizome dataset HuGE Navigator Gene-Phenotype Associations
Set type: phenotype
Association: gene-phenotype associations by automated GWAS curation
Measurement: genetic association by text-mining

Genes (14):
- ACE (angiotensin I converting enzyme)
- APOE (apolipoprotein E)
- BDNF (brain derived neurotrophic factor)
- COMT (catechol-O-methyltransferase)
- DRD2 (dopamine receptor D2)
- DRD3 (dopamine receptor D3)
- GNB3 (G protein subunit beta 3)
- HTR1A (5-hydroxytryptamine receptor 1A)
- HTR2A (5-hydroxytryptamine receptor 2A)
- P2RX7 (purinergic receptor P2X 7)
- RGS4 (regulator of G protein signaling 4)
- TPH1 (tryptophan hydroxylase 1)
- TPH2 (tryptophan hydroxylase 2)
- VEGFA (vascular endothelial growth factor A)
